Factor: Neurod1 (neuronal differentiation 1)
Organism: Rattus norvegicus
Source: ChIP-Atlas target genes
Method: ChIP-seq peaks within 1 kb of the transcription start site, averaged over public experiments; at most 1,000 genes are listed

Genes ranked by mean peak score (82):
LOC499584, Ins1, Vezf1, Rhbdl2, Rcor2, Iapp, Pcbp4, Pdap1, Slc30a8, St18, Atad1, Casr, Urod, Rhbdl3, Numbl, C1qa, Mrps33, Neurod1, Capn9, Abcc8, Ldb1, Btbd17, Trib1, Pex5l, Gspt1,
Amn1, Prlr, Ancv1r, Prkdc, Mcm4, Sbk1, Pkn1, Rgs21, Zfp91, Thap1, Angptl8, Polr1d, Lnx2, Ly6e, Casp3, Pah, Kiaa0319l, Tfap4, Tpm4, Mmd2, Pdcd5l1, Slc68a1, Fasn, Tsku, Nr2f6,
Limd2, Nhsl3, Ptov1, Kcnb2, Ybx3, Prrt1, Zfp61, Trpm2, Clxn, Hes6, Wwp2, Gpx3, Nup210, Fam110a, Sema3g, Mlx, Rabl2, Scn4a, Slc39a6, Elp2, Gls, Gtf2e2, Baz1b, Ext2, Rassf8,
Cabp1, Atp13a3, Ndufv1, Arf5, Snx17, Eif2b4, Rdm1
